positive regulation of cell proliferation by VEGF-activated platelet derived growth factor receptor signaling pathway
Sus scrofa, Gene Ontology annotations

The series of molecular signals initiated by vascular endothelial growth factor (VEGF) binding to a platelet-derived growth factor receptor (PDGFR) on the surface of a cell, which activates or increases the frequency, rate or extent of cell proliferation.

Identifier: GO:0038091
Synonyms: positive regulation of cell proliferation by VEGF-activated platelet derived growth factor receptor signalling pathway; positive regulation of cell proliferation by VEGF/PDGFR signaling pathway
Parent terms: is a positive regulation of cell population proliferation; is a VEGF-activated platelet-derived growth factor receptor signaling pathway
Aspect: biological process
Evidence codes: IEA electronic annotation; ISS sequence or structural similarity

Genes annotated directly (3):
- PDGFRA (platelet derived growth factor receptor alpha): involved in, IEA
- PDGFRB (platelet derived growth factor receptor beta): involved in, IEA
- VEGFA (vascular endothelial growth factor A): involved in, IEA; ISS
